Organism: Homo sapiens
Source: DisGeNET, curated associations
Class: Neoplastic Process

Associated genes (33):
- CDKN2A (cyclin dependent kinase inhibitor 2A): score 0.33; CTD; 2 papers
- ALK (ALK receptor tyrosine kinase): score 0.32; CTD; 1 papers
- CDK4 (cyclin dependent kinase 4): score 0.31; CTD; 1 papers
- CYP2C9 (cytochrome P450 family 2 subfamily C member 9): score 0.31; CTD; 1 papers
- HRAS (HRas proto-oncogene, GTPase): score 0.31; CTD; 1 papers
- IL2 (interleukin 2): score 0.31; CTD; 1 papers
- VEGFA (vascular endothelial growth factor A): score 0.31; CTD; 1 papers
- EML4 (EMAP like 4): score 0.31; CTD; 1 papers
- CCND1 (cyclin D1): score 0.30; CTD; 2 papers
- DAPK1 (death associated protein kinase 1): score 0.30; CTD; 1 papers
- ITGB2 (integrin subunit beta 2): score 0.30; CTD; 1 papers
- MGMT (O-6-methylguanine-DNA methyltransferase): score 0.30; CTD; 1 papers
- PCNA (proliferating cell nuclear antigen): score 0.30; CTD; 1 papers
- PON1 (paraoxonase 1): score 0.30; CTD; 1 papers
- PTCH1 (patched 1): score 0.30; CTD; 1 papers
- RELA (RELA proto-oncogene, NF-kB subunit): score 0.30; CTD; 1 papers
- S100B (S100 calcium binding protein B): score 0.30; CTD; 1 papers
- SMO (smoothened, frizzled class receptor): score 0.30; CTD; 1 papers
- SOD2 (superoxide dismutase 2): score 0.30; CTD; 1 papers
- SOX2 (SRY-box transcription factor 2): score 0.30; CTD; 1 papers
- SPP1 (secreted phosphoprotein 1): score 0.30; CTD; 1 papers
- TGFBR2 (transforming growth factor beta receptor 2): score 0.30; CTD; 1 papers
- TGM2 (transglutaminase 2): score 0.30; CTD; 1 papers
- IQGAP1 (IQ motif containing GTPase activating protein 1): score 0.30; CTD; 1 papers
- YAP1 (Yes1 associated transcriptional regulator): score 0.30; CTD; 1 papers
- IQGAP2 (IQ motif containing GTPase activating protein 2): score 0.30; CTD; 1 papers
- SIRT1 (sirtuin 1): score 0.30; CTD; 1 papers
- FJX1 (four-jointed box kinase 1): score 0.30; CTD; 1 papers
- DLL1 (delta like canonical Notch ligand 1): score 0.30; CTD; 1 papers
- DTX2 (deltex E3 ubiquitin ligase 2): score 0.30; CTD; 1 papers
- AMOT (angiomotin): score 0.30; CTD; 1 papers
- HES5 (hes family bHLH transcription factor 5): score 0.30; CTD; 1 papers
- NRARP (NOTCH regulated ankyrin repeat protein): score 0.30; CTD; 1 papers

Disease: Neoplasms, Intracranial
UMLS: C1527390
